microRNA set: Assembly of collagen fibrils and other multimeric structures
Species: Homo sapiens
Database: miEAA, miRPathDB Reactome mature

microRNAs (7):
- hsa-miR-29b-1-5p
- hsa-miR-29c-3p
- hsa-miR-335-5p
- hsa-miR-767-5p
- hsa-miR-143-3p
- hsa-miR-29a-3p
- hsa-miR-29b-3p
